protease binding
Saccharomyces cerevisiae S288C, Gene Ontology annotations

Binding to a protease or a peptidase.

Identifier: GO:0002020
Parent terms: is a enzyme binding
Aspect: molecular function
Evidence codes: IPI physical interaction

Genes annotated directly (1):
- PAI3 (Pai3p): enables, IPI with PEP4 PMID:10655612; IPI with PEP4 PMID:15065849
